Organism: Mus musculus
Source: Mouse Genome Informatics, Mammalian Phenotype annotations of single-gene genotypes

Genes whose perturbation gives this phenotype (22):
- Robo4 (roundabout guidance receptor 4): Robo4<tm1Kzh>/Robo4<tm1Kzh> PMID:30825241
- Or51e1 (olfactory receptor family 51 subfamily E member 1): Or51e1<tm1Jplu>/Or51e1<tm1Jplu> PMID:38507492
- Cav1 (caveolin 1, caveolae protein): Cav1<tm1Kur>/Cav1<tm1Kur> PMID:11498544; Cav1<tm1Mls>/Cav1<tm1Mls> PMID:18178722
- Gpsm1 (G-protein signalling modulator 1 (AGS3-like, C. elegans)): Gpsm1<tm1.1Lajb>/Gpsm1<tm1.1Lajb> PMID:18450958
- Psen1 (presenilin 1): Psen1<tm1Hko>/Psen1<tm1Hko> PMID:12834865
- Ptgdr (prostaglandin D receptor): Ptgdr<tm1Dgen>/Ptgdr<+> PMID:16617107
- Agxt2 (alanine-glyoxylate aminotransferase 2): Agxt2<tm1Lex>/Agxt2<tm1Lex> PMID:23023372
- Mrgprd (MAS-related GPR, member D): Mrgprd<tm5Mjz>/Mrgprd<tm5Mjz> PMID:30339496
- Ccl2 (C-C motif chemokine ligand 2): Ccl2<tm1Rol>/Ccl2<tm1Rol> PMID:19641038
- Shc1 (src homology 2 domain-containing transforming protein C1): Shc1<tm1Pgp>/Shc1<tm1Pgp> PMID:12571362
- Ptger3 (prostaglandin E receptor 3 (subtype EP3)): Ptger3<tm1Cof>/Ptger3<tm1Cof> PMID:11123248
- Chrd (chordin): Chrd<tm1Emdr>/Chrd<tm1Emdr> PMID:12810603
- Smtnl1 (smoothelin-like 1): Smtnl1<tm1Tajh>/Smtnl1<tm1Tajh> PMID:18310078
- Abcc9 (ATP-binding cassette, sub-family C member 9): Abcc9<em1Nich>/Abcc9<+> PMID:30089727
- Acvrl1 (activin A receptor, type II-like 1): Acvrl1<tm1Dyl>/Acvrl1<tm1Dyl> PMID:12941632
- Esr2 (estrogen receptor 2 (beta)): Esr2<tm1Unc>/Esr2<tm1Unc> PMID:10927637
- Plod3 (procollagen-lysine, 2-oxoglutarate 5-dioxygenase 3): Plod3<tm1Rmyl>/Plod3<tm1Rmyl> PMID:16467571; Plod3<tm2Rmyl>/Plod3<tm2Rmyl> PMID:16467571
- Nos3 (nitric oxide synthase 3, endothelial cell): Nos3<tm1Unc>/Nos3<+> PMID:10435012
- Kcnj8 (potassium inwardly-rectifying channel, subfamily J, member 8): Kcnj8<em1Nich>/Kcnj8<+> PMID:30089727
- Crk (Crk proto-oncogene, adaptor protein): Crk<tm1.1Cur>/Crk<tm1.1Cur> PMID:16880535
- Bcar1 (breast cancer anti-estrogen resistance 1): Bcar1<tm1Hhi>/Bcar1<tm1Hhi> PMID:9697697
- Pomt1 (protein-O-mannosyltransferase 1): Pomt1<Gt(OST194127)Lex>/Pomt1<+>

Phenotype: increased vasodilation
greater than the expected or normal widening of the lumen of the blood vessels
Identifier: MP:0005590
Parent terms: is a abnormal vasodilation
